one-carbon compound transport
Caenorhabditis elegans, Gene Ontology annotations

The directed movement of one-carbon compounds into, out of or within a cell, or between cells, by means of some agent such as a transporter or pore.

Identifier: GO:0019755
Synonyms: one carbon compound transport
Parent terms: is a transport
Aspect: biological process
Evidence codes: IEA electronic annotation

Genes annotated directly (1):
- aqp-4 (Aquaporin): involved in, IEA
